# collagen-containing extracellular matrix (GO:0062023)

Organism: Mus musculus
Source: miEAA, GO Annotations indirect mature

microRNAs (261):
mmu-let-7b-5p mmu-let-7e-5p mmu-let-7i-5p mmu-miR-100-5p mmu-miR-105 mmu-miR-10a-5p mmu-miR-10b-5p mmu-miR-1187 mmu-miR-1188-5p mmu-miR-1192 mmu-miR-1195 mmu-miR-1198-5p mmu-miR-1199-5p mmu-miR-122-5p mmu-miR-124-3p mmu-miR-1251-5p mmu-miR-125b-2-3p mmu-miR-125b-5p mmu-miR-129-5p mmu-miR-1298-5p mmu-miR-130b-3p mmu-miR-132-3p mmu-miR-134-5p mmu-miR-136-5p mmu-miR-140-3p
mmu-miR-141-3p mmu-miR-143-3p mmu-miR-145a-5p mmu-miR-148a-3p mmu-miR-148b-3p mmu-miR-149-5p mmu-miR-150-5p mmu-miR-152-3p mmu-miR-155-5p mmu-miR-15a-5p mmu-miR-17-5p mmu-miR-181a-5p mmu-miR-181b-5p mmu-miR-1843b-5p mmu-miR-185-5p mmu-miR-186-5p mmu-miR-1894-3p mmu-miR-1894-5p mmu-miR-1897-5p mmu-miR-1898 mmu-miR-190a-5p mmu-miR-1912-3p mmu-miR-1927 mmu-miR-1928 mmu-miR-1930-5p
mmu-miR-1934-5p mmu-miR-1943-5p mmu-miR-1947-5p mmu-miR-1949 mmu-miR-1950 mmu-miR-1955-3p mmu-miR-1970 mmu-miR-199a-5p mmu-miR-19b-3p mmu-miR-1a-3p mmu-miR-1b-3p mmu-miR-1b-5p mmu-miR-200a-3p mmu-miR-200c-3p mmu-miR-203-5p mmu-miR-204-5p mmu-miR-206-3p mmu-miR-20a-5p mmu-miR-210-3p mmu-miR-211-5p mmu-miR-212-3p mmu-miR-2136 mmu-miR-21a-5p mmu-miR-221-3p mmu-miR-222-3p
mmu-miR-223-3p mmu-miR-224-5p mmu-miR-23a-3p mmu-miR-23b-3p mmu-miR-24-3p mmu-miR-26a-5p mmu-miR-290a-3p mmu-miR-290a-5p mmu-miR-292a-3p mmu-miR-292a-5p mmu-miR-297a-5p mmu-miR-297b-3p mmu-miR-298-5p mmu-miR-29a-3p mmu-miR-29b-1-5p mmu-miR-29b-2-5p mmu-miR-29b-3p mmu-miR-29c-3p mmu-miR-301b-3p mmu-miR-3057-3p mmu-miR-3057-5p mmu-miR-3059-5p mmu-miR-3066-5p mmu-miR-3067-5p mmu-miR-3071-5p
mmu-miR-3073a-5p mmu-miR-3074-5p mmu-miR-3076-5p mmu-miR-3079-5p mmu-miR-3080-3p mmu-miR-3082-5p mmu-miR-3087-3p mmu-miR-3089-5p mmu-miR-3092-3p mmu-miR-3097-3p mmu-miR-3098-5p mmu-miR-30a-5p mmu-miR-30b-5p mmu-miR-30c-5p mmu-miR-30d-5p mmu-miR-30e-5p mmu-miR-31-5p mmu-miR-3102-3p mmu-miR-3105-3p mmu-miR-3105-5p mmu-miR-3106-5p mmu-miR-3113-5p mmu-miR-320-3p mmu-miR-324-3p mmu-miR-325-3p
mmu-miR-329-3p mmu-miR-329-5p mmu-miR-335-3p mmu-miR-338-3p mmu-miR-338-5p mmu-miR-339-5p mmu-miR-340-5p mmu-miR-342-3p mmu-miR-344f-3p mmu-miR-3470a mmu-miR-3470b mmu-miR-3471 mmu-miR-3473a mmu-miR-3473c mmu-miR-3473d mmu-miR-3475-3p mmu-miR-34b-5p mmu-miR-3572-3p mmu-miR-362-3p mmu-miR-362-5p mmu-miR-374c-5p mmu-miR-375-3p mmu-miR-376c-3p mmu-miR-377-3p mmu-miR-381-3p
mmu-miR-384-5p mmu-miR-3961 mmu-miR-3970 mmu-miR-421-3p mmu-miR-425-5p mmu-miR-433-3p mmu-miR-434-3p mmu-miR-448-3p mmu-miR-448-5p mmu-miR-450b-5p mmu-miR-452-3p mmu-miR-453 mmu-miR-455-5p mmu-miR-466a-3p mmu-miR-466a-5p mmu-miR-466b-3p mmu-miR-466c-3p mmu-miR-466d-3p mmu-miR-466d-5p mmu-miR-466e-3p mmu-miR-466e-5p mmu-miR-466f-3p mmu-miR-466g mmu-miR-466h-5p mmu-miR-466i-3p
mmu-miR-466i-5p mmu-miR-466j mmu-miR-466k mmu-miR-466l-5p mmu-miR-466m-3p mmu-miR-466m-5p mmu-miR-466n-3p mmu-miR-466n-5p mmu-miR-466o-3p mmu-miR-466p-3p mmu-miR-466p-5p mmu-miR-466q mmu-miR-467a-5p mmu-miR-467f mmu-miR-467g mmu-miR-470-5p mmu-miR-488-3p mmu-miR-493-3p mmu-miR-494-3p mmu-miR-495-3p mmu-miR-497a-5p mmu-miR-501-5p mmu-miR-5101 mmu-miR-5107-5p mmu-miR-511-3p
mmu-miR-5110 mmu-miR-5114 mmu-miR-5119 mmu-miR-5123 mmu-miR-5124a mmu-miR-5127 mmu-miR-5128 mmu-miR-5133 mmu-miR-5135 mmu-miR-532-5p mmu-miR-539-3p mmu-miR-541-5p mmu-miR-544-5p mmu-miR-574-5p mmu-miR-590-3p mmu-miR-599 mmu-miR-615-5p mmu-miR-6365 mmu-miR-665-3p mmu-miR-669b-5p mmu-miR-669c-3p mmu-miR-669f-3p mmu-miR-669i mmu-miR-669j mmu-miR-669m-3p
mmu-miR-669m-5p mmu-miR-674-5p mmu-miR-680 mmu-miR-684 mmu-miR-686 mmu-miR-690 mmu-miR-6902-3p mmu-miR-691 mmu-miR-692 mmu-miR-693-3p mmu-miR-698-3p mmu-miR-7013-3p mmu-miR-706 mmu-miR-7073-3p mmu-miR-709 mmu-miR-712-5p mmu-miR-717 mmu-miR-7214-5p mmu-miR-7234-5p mmu-miR-743a-3p mmu-miR-743b-3p mmu-miR-758-3p mmu-miR-760-3p mmu-miR-7b-5p mmu-miR-804
mmu-miR-8106 mmu-miR-875-3p mmu-miR-876-5p mmu-miR-877-5p mmu-miR-878-5p mmu-miR-881-3p mmu-miR-882 mmu-miR-9-5p mmu-miR-96-3p mmu-miR-99a-5p mmu-miR-99b-5p
